GO term: negative regulation of prolactin secretion
Species: Mus musculus
Database: Gene Ontology annotations
Description: Any process that stops, prevents or reduces the frequency, rate or extent of prolactin secretion.
Identifier: GO:1902721
Synonyms: down regulation of prolactin secretion; down-regulation of prolactin secretion; downregulation of prolactin secretion
Parent terms: is a negative regulation of protein secretion; is a negative regulation of peptide hormone secretion
Regulates: negatively regulates prolactin secretion
Aspect: biological process
Evidence codes: ISO sequence orthology

Genes annotated directly (1):
- Anxa5 (annexin A5): involved in, ISO
